GO term: negative regulation of cardiac muscle tissue regeneration
Species: Mus musculus
Database: Gene Ontology annotations
Description: Any process that stops, prevents or reduces the frequency, rate or extent of cardiac muscle tissue regeneration.
Identifier: GO:1905179
Synonyms: down regulation of cardiac muscle tissue regeneration; down-regulation of cardiac muscle tissue regeneration; downregulation of cardiac muscle tissue regeneration
Parent terms: is a negative regulation of developmental growth; is a regulation of cardiac muscle tissue regeneration
Regulates: negatively regulates cardiac muscle tissue regeneration
Aspect: biological process
Evidence codes: IMP mutant phenotype

Genes annotated directly (2):
- Cdkn1b (cyclin dependent kinase inhibitor 1B): involved in, IMP PMID:24380855
- Cdkn1a (cyclin dependent kinase inhibitor 1A): involved in, IMP PMID:24380855
